microRNA set: macrophage apoptotic process
Species: Homo sapiens
Database: miEAA, miRPathDB GO Biological process mature

microRNAs (2):
- hsa-miR-146a-5p
- hsa-miR-214-3p
